Organism: Macaca mulatta
Source: Gene Ontology annotations
Aspect: biological process
Evidence codes: IBA biological aspect of ancestor; IEA electronic annotation; ISS sequence or structural similarity

Genes annotated directly (5):
- RYR1 (ryanodine receptor 1): involved in, IBA; IEA
- CCL3 (chemokine (C-C motif) ligand 3): involved in, ISS
- NOL3 (nucleolar protein 3): involved in, IEA
- CCR5 (C-C motif chemokine receptor 5): involved in, IEA
- RYR2 (ryanodine receptor 2): involved in, IBA; IEA

Genes annotated directly: involved in, IBA (4):
- F6ZX97
- RYR3 (ryanodine receptor 3)
- TMEM38A (transmembrane protein 38A)
- TMEM38B (transmembrane protein 38B)

GO term: release of sequestered calcium ion into cytosol by sarcoplasmic reticulum
The process in which the release of sequestered calcium ion by sarcoplasmic reticulum into cytosol occurs via calcium release channels.
Identifier: GO:0014808
Parent terms: is a sarcoplasmic reticulum calcium ion transport; is a release of sequestered calcium ion into cytosol by endoplasmic reticulum
